Disease: cardiofaciocutaneous syndrome
Species: Caenorhabditis elegans
Database: Alliance of Genome Resources disease annotations
Description: A RASopathy characterized by unusually sparse, brittle, curly hair, macrocephaly, a prominent forehead and bi-temporal narrowing, intellectual disability, failure to thrive, congenital heart defects, short stature and skin abnormalities, and has material basis in mutation in the BRAF, MAP2K1, MAP2kK2 and KRAS genes.
Identifier: DOID:0060233
Synonyms: cardio-facial-cutaneous syndrome; cardio-facio-cutaneous syndrome; CFCS; CFC syndrome
Parent terms: is a monogenic disease; is a RASopathy; is a congenital heart disease; is a ectodermal dysplasia; is a Failure to Thrive; is a Facies
Child terms with annotated genes: cardiofaciocutaneous syndrome 1 (1); cardiofaciocutaneous syndrome 2 (1); cardiofaciocutaneous syndrome 3 (1); cardiofaciocutaneous syndrome 4 (1)
Evidence codes: IEA electronic annotation

Associated genes (3):
- let-60 (Ras protein let-60): implicated via orthology, IEA based on KRAS (Hsa)
- lin-45 (Raf homolog serine/threonine-protein kinase): implicated via orthology, IEA based on BRAF (Hsa), Braf (Mmu)
- mek-2 (Dual specificity mitogen-activated protein kinase kinase mek-2): implicated via orthology, IEA based on Map2k1 (Mmu)
